MZF1 (myeloid zinc finger 1)
Homo sapiens, ChEA3 tissue library, pancreas

Content: genes co-expressed with the factor in samples of this tissue

Co-expressed genes (300):
CCDC57, IDUA, DENND6B, PHYKPL, ZNF692, FHIP2B, PNKP, KIFC2, GGA1, CPT1B, HEXD, NEIL1, CHKB, WASH6P, SPPL2B, TMEM259, TBC1D17, FAM193B, YJU2B, TEPSIN, WASH2P, CICP14, KAT2A, PLA2G6, ANKS3,
LCAT, SH2B1, MRI1, RP11-514P8.6, PCED1A, RHOT2, MAPK8IP3, INTS11, ATG16L2, ATG4B, EXD3, ZNF276, RP11-274B21.3, MYL5, AGAP6, ARRDC1, D2HGDH, CHKB-CPT1B, PICK1, DOCK6, MAN2C1, PLEKHM1P1, LLGL2, TUBGCP6, ENGASE,
HDAC10, PACS2, SIN3B, PILRB, POLR2J3, ZBTB48, RECQL5, WASH7P, ULK3, SLC27A1, MAU2, SNRNP70, CCDC142, SPDYE10, TMEM175, SPSB3, AGAP9, TSC2, CLASRP, TTLL3, ARFGAP1, RTEL1-TNFRSF6B, HOOK2, EGFL8, ECHDC2,
IRF3, UBALD1, CDK10, SH3GL1P3, SELENOO, GLI4, MIB2, AC093838.4, TAFAZZIN, APBB3, CAPN10, NOXA1, KMT2B, RDH13, FASTK, PLA2G4B, LIME1, PIDD1, KMT5C, SGSM2, ANKRD13D, MROH1, TRPM4, ZMIZ2, CC2D1A,
CIAO3, RABEP2, AGAP5, FAAP100, FAM156B, CROCC, AP1G2, CDK5RAP3, AGAP4, AHSA2P, THBS3, LZTR1, PROSER3, HGS, C1orf159, APBA3, SGSM3, TCIRG1, SYTL1, SH3GLB2, UCKL1, CENPT, ZFTRAF1, ZACN, RABL2A,
SCNN1D, NPEPL1, DGKQ, DNASE1, ACBD4, LPIN3, NEK8, VPS28, ZNF444, UPK3BL1, EME2, MTMR9LP, TMEM198B, NPIPB5, TMC4, PLEKHH3, MIGA2, CNKSR1, CLK2, POLM, CDK18, AGER, ARHGEF1, DUS1L, VPS9D1,
FCHSD1, WBP1, TRMT1, PLXNB1, LRRC14, SLC25A29, ABCA7, SPDYE16, PNPLA7, RAB40C, GSDMD, RP13-104F24.3, NRBP2, PLXNA3, PPP1R12C, ELMO3, WDR13, MICALL2, RP4-800G7.2, NBEAL2, MAP2K7, MAMDC4, ENOSF1, CXXC1, TP53I13,
WASH3P, ACAP3, STAT6, DHX34, CROCCP3, STAG3L3, NPIPB3, SLC8B1, CYP2D6, PTOV1, SHFL, SPDYE3, TNFRSF14, CCNL2, TAF1C, MST1P2, BRF1, ZNF785, TRPV1, ZNF513, LRSAM1, CABIN1, ANAPC2, MYO15B, DTX2P1,
DMPK, ABHD17A, RNF207, SAP25, ADAMTS13, STK25, EPS8L2, MC1R, RHBDF2, IL17RC, PPP1R16A, CFAP410, MUM1, EML3, NSUN5P1, TYK2, RABL2B, PGGHG, SIRT7, E4F1, SLC49A3, CRACR2B, CDK3, ZDHHC8, AC145212.2,
TRABD, RFNG, PHKG2, WDR90, ANKRD11, TBC1D3L, RHPN1, ARRDC2, RRN3P3, AP000347.2, ALS2CL, SHROOM1, RNPC3, SYMPK, ABCC10, LZTS2, DDX51, STK36, INO80B, HSF4, RP3-449O17.1, FBXL8, STAG3L2, DENND4B, PRKD2,
ACIN1, RASSF7, FCSK, JMJD7-PLA2G4B, SBNO2, MTATP6P1, HSH2D, SPDYE5, FAM157A, GOLGA8B, ANO8, TMC6, TRMT2A, FAAH, TEN1-CDK3, CYBC1, TCF25, SPATA20, COQ8B, SZT2, RGS12, AGAP3, OGFR, INPP5E, MNT,
TECPR1, DIP2A, ATP13A1, UBA7, BICRA, NOTCH4, NKTR, ELMOD3, SH2D3A, GTF2IP20, TSHZ2, NUMBL, TNFRSF25, SIGIRR, RP11-616K22.1, PNPLA2, NBPF15, RGL2, PPIL2, SLC23A3, ANKZF1, PRKRIP1, ZNF205, RP11-231C14.4, TMEM184A
